Disease: sensory system disease
Species: Danio rerio
Database: Alliance of Genome Resources disease annotations
Description: A nervous system disease which is located in a part of the nervous system responsible for processing sensory information that consists of sensory receptors, neural pathways, and parts of the brain involved in sensory perception. Commonly recognized sensory systems are those for vision, hearing, somatic sensation (touch), taste and olfaction (smell).
Identifier: DOID:0050155
Synonyms: sensation disorder; Sensation Disorders; Sensory Disorder; Sensory Disorders; sensory system diseases; special senses disorder
Parent terms: is a disease; is a nervous system disease; is a Neurologic Manifestations
Child terms with annotated genes: autoimmune disease of eyes, ear, nose and throat (28); sensory organ benign neoplasm (1); sensory system cancer (43); auditory system disease (607); skin disease (1709); mouth disease (622); eye disease (1697); Vision Disorders (104); Hearing Disorders (473); Olfaction Disorders (20); Otorhinolaryngologic Diseases (961); Somatosensory Disorders (43)
Further genes annotated only to more specific terms: 3273
Evidence codes: IEA electronic annotation

Associated genes (181):
- grin2ba: implicated via orthology, IEA based on Grin2b (Rno)
- mc4r: marker via orthology, IEA based on Mc4r (Rno)
- ptger1a (prostaglandin E receptor 1a (subtype EP1)): implicated via orthology, IEA based on Ptger1 (Rno)
- cxcr4b: implicated via orthology, IEA based on Cxcr4 (Rno)
- jak2a: implicated via orthology, IEA based on Jak2 (Rno)
- ppp2cab: implicated via orthology, IEA based on Ppp2ca (Rno)
- htr2ab: implicated via orthology, IEA based on Htr2a (Rno)
- ntrk2a: marker via orthology, IEA based on Ntrk2 (Rno)
- itpr1b: marker via orthology, IEA based on Itpr1 (Rno)
- ccl35.1: marker via orthology, IEA based on Ccl5 (Rno)
- dusp6: marker via orthology, IEA based on Dusp6 (Rno)
- serpinf1 (serpin peptidase inhibitor, clade F (alpha-2 antiplasmin, pigment epithelium derived factor), member 1): marker via orthology, IEA based on Serpinf1 (Rno)
- tas2r200.1: implicated via orthology, IEA based on TAS2R38 (Hsa)
- gad1b (glutamate decarboxylase 1b): marker via orthology, IEA based on Gad1 (Rno) | implicated via orthology, IEA based on GAD1 (Hsa)
- esr2a: implicated via orthology, IEA based on Esr2 (Rno)
- p2ry12: implicated via orthology, IEA based on P2ry12 (Rno)
- tbl1x: implicated via orthology, IEA based on ebi (Dme)
- erbb4b: marker via orthology, IEA based on Erbb4 (Rno)
- ngfb: implicated via orthology, IEA based on Ngf (Rno)
- nlgn2b: implicated via orthology, IEA based on Nlgn2 (Rno)
- camk2a: implicated via orthology, IEA based on Camk2a (Rno)
- enpp2: implicated via orthology, IEA based on Enpp2 (Rno)
- cxcr4a: implicated via orthology, IEA based on Cxcr4 (Rno)
- ngfrb: implicated via orthology, IEA based on Ngfr (Rno)
- mtor: implicated via orthology, IEA based on Mtor (Rno)
- mfn2: marker via orthology, IEA based on Mfn2 (Rno)
- il10: marker via orthology, IEA based on Il10 (Rno) | implicated via orthology, IEA based on IL10 (Hsa), Il10 (Rno)
- hmgb1a: marker via orthology, IEA based on Hmgb1 (Rno)
- adra2c: implicated via orthology, IEA based on Adra2c (Rno)
- si:ch73-383l1.1: marker via orthology, IEA based on Erbb4 (Rno)
- trpa1b: implicated via orthology, IEA based on Trpa1 (Rno)
- csf3a: implicated via orthology, IEA based on CSF3 (Hsa)
- il1fma: implicated via orthology, IEA based on IL1RN (Hsa), Il1rn (Rno); IEA based on Il1rn (Rno)
- calca: marker via orthology, IEA based on Calca (Rno)
- grin2aa: implicated via orthology, IEA based on Grin2a (Rno)
- penkb: implicated via orthology, IEA based on PENK (Hsa)
- c3a.1: marker via orthology, IEA based on C3 (Rno)
- capn2b: implicated via orthology, IEA based on Capn2 (Rno)
- chrna5: implicated via orthology, IEA based on Chrna5 (Rno)
- hif1ab (hypoxia inducible factor 1 subunit alpha b): marker via orthology, IEA based on Hif1a (Rno)
- ccl38.1: implicated via orthology, IEA based on Ccl2 (Rno)
- fosaa: marker via orthology, IEA based on Fos (Rno)
- cat (catalase): implicated via orthology, IEA based on Cat (Rno)
- ptgs1: implicated via orthology, IEA based on Ptgs1 (Rno)
- kcnq3: marker via orthology, IEA based on Kcnq3 (Rno)
- nlgn2a: implicated via orthology, IEA based on Nlgn2 (Rno)
- htr7a: implicated via orthology, IEA based on Htr7 (Rno)
- nectin1a: implicated via orthology, IEA based on Nectin1 (Rno)
- map1lc3a: marker via orthology, IEA based on Map1lc3a (Rno)
- tbl1xr1a: implicated via orthology, IEA based on ebi (Dme)
- f2r2.1: implicated via orthology, IEA based on F2r (Rno)
- akr1b1.2: implicated via orthology, IEA based on Akr1b1 (Rno)
- itga5: implicated via orthology, IEA based on Itga5 (Rno)
- cacna1bb: implicated via orthology, IEA based on Cacna1b (Rno)
- pomcb: implicated via orthology, IEA based on Pomc (Rno)
- adka: implicated via orthology, IEA based on Adk (Rno)
- ccr11.1: implicated via orthology, IEA based on Ccr2 (Rno), Ccr5 (Rno)
- gfra1a: implicated via orthology, IEA based on Gfra1 (Rno)
- admb: implicated via orthology, IEA based on Adm (Rno)
- npy: marker via orthology, IEA based on Npy (Rno)
- pde4d: marker via orthology, IEA based on Pde4d (Rno)
- ccl35.2 (chemokine (C-C motif) ligand 35, duplicate 2): marker via orthology, IEA based on Ccl2 (Rno), Ccl5 (Rno)
- gja1b: marker via orthology, IEA based on Gja1 (Rno)
- il6r: marker via orthology, IEA based on Il6r (Rno)
- prkcg: marker via orthology, IEA based on PRKCG (Hsa)
- kcnc4: implicated via orthology, IEA based on Kcnc4 (Rno)
- ptges3b: implicated via orthology, IEA based on Ptges3 (Rno)
- trpc1: implicated via orthology, IEA based on Trpc1 (Rno)
- tnfrsf1a: implicated via orthology, IEA based on Tnfrsf1a (Rno)
- dusp1: implicated via orthology, IEA based on Dusp1 (Rno)
- stat3: implicated via orthology, IEA based on Stat3 (Rno)
- pomca: implicated via orthology, IEA based on Pomc (Rno)
- ntsr1: implicated via orthology, IEA based on Ntsr1 (Rno)
- hif1aa: marker via orthology, IEA based on Hif1a (Rno)
- prkcba: implicated via orthology, IEA based on Prkcb (Rno)
- htr2aa: implicated via orthology, IEA based on Htr2a (Rno)
- si:dkey-63b1.1: implicated via orthology, IEA based on Bdkrb2 (Rno)
- scn5lab: implicated via orthology, IEA based on Scn10a (Rno)
- tph2 (tryptophan hydroxylase 2 (tryptophan 5-monooxygenase)): implicated via orthology, IEA based on Tph2 (Rno)
- ptger2a: implicated via orthology, IEA based on Ptger2 (Rno)
- jak2b: implicated via orthology, IEA based on Jak2 (Rno)
- src: marker via orthology, IEA based on Src (Rno)
- itgb1b.1: implicated via orthology, IEA based on Itgb1 (Rno)
- adrb1: implicated via orthology, IEA based on Adrb1 (Rno)
- itga3b: implicated via orthology, IEA based on Itga3 (Rno)
- fosab: marker via orthology, IEA based on Fos (Rno)
- trpa1a: implicated via orthology, IEA based on Trpa1 (Rno)
- il17a/f1: implicated via orthology, IEA based on Il17a (Rno)
- cfl1: marker via orthology, IEA based on Cfl1 (Rno)
- pnocb: implicated via orthology, IEA based on Pnoc (Rno)
- trpc6a: implicated via orthology, IEA based on Trpc6 (Rno)
- ano3: implicated via orthology, IEA based on Ano3 (Rno)
- chrna7a (cholinergic receptor nicotinic alpha 7 subunit): implicated via orthology, IEA based on Chrna7 (Rno)
- pawr: implicated via orthology, IEA based on Pawr (Rno)
- c3a.4: marker via orthology, IEA based on C3 (Rno)
- ngfa: implicated via orthology, IEA based on Ngf (Rno)
- erbb4a: marker via orthology, IEA based on Erbb4 (Rno)
- csf3b: implicated via orthology, IEA based on CSF3 (Hsa)
- adkb: implicated via orthology, IEA based on Adk (Rno)
- ptger1b: implicated via orthology, IEA based on Ptger1 (Rno)
- ptgs2b: implicated via orthology, IEA based on Ptgs2 (Rno)
- il13: implicated via orthology, IEA based on IL13 (Hsa)
- ep300b: implicated via orthology, IEA based on Ep300 (Rno)
- itgb1b.2: implicated via orthology, IEA based on Itgb1 (Rno)
- si:dkey-10h3.1: implicated via orthology, IEA based on Fcgr1a (Rno)
- capn2l: implicated via orthology, IEA based on Capn2 (Rno)
- ptger1c: implicated via orthology, IEA based on Ptger1 (Rno)
- akr1b1.1: implicated via orthology, IEA based on Akr1b1 (Rno)
- capn2a (calpain 2, (m/II) large subunit a): implicated via orthology, IEA based on Capn2 (Rno)
- gfra1b: implicated via orthology, IEA based on Gfra1 (Rno)
- ctss2.2: implicated via orthology, IEA based on Ctss (Rno)
- f2r: implicated via orthology, IEA based on F2r (Rno)
- esr2b: implicated via orthology, IEA based on Esr2 (Rno)
- bace1: implicated via orthology, IEA based on Bace1 (Rno)
- becn1: marker via orthology, IEA based on Becn1 (Rno)
- p2rx4a (purinergic receptor P2X, ligand-gated ion channel, 4a): implicated via orthology, IEA based on P2rx4 (Rno)
- tgfbr1a: implicated via orthology, IEA based on Tgfbr1 (Rno)
- ctss2.1: implicated via orthology, IEA based on Ctss (Rno)
- itga3a: implicated via orthology, IEA based on Itga3 (Rno)
- abat: implicated via orthology, IEA based on Abat (Rno)
- oprl1: marker via orthology, IEA based on Oprl1 (Rno)
- itga1: implicated via orthology, IEA based on Itga1 (Rno)
- itpr1a: marker via orthology, IEA based on Itpr1 (Rno)
- il17a/f2: implicated via orthology, IEA based on Il17a (Rno)
- tas2r200.2: implicated via orthology, IEA based on TAS2R38 (Hsa)
- enpp2l: implicated via orthology, IEA based on Enpp2 (Rno)
- gfap: marker via orthology, IEA based on Gfap (Rno)
- il6 (interleukin 6 (interferon, beta 2)): marker via orthology, IEA based on Il6 (Rno)
- thbd: implicated via orthology, IEA based on THBD (Hsa)
- slc17a8: marker via orthology, IEA based on Slc17a8 (Rno)
- prkcbb (protein kinase C, beta b): implicated via orthology, IEA based on Prkcb (Rno)
- oprk1: implicated via orthology, IEA based on Oprk1 (Rno)
- nectin1b: implicated via orthology, IEA based on Nectin1 (Rno)
- cxcl12b: implicated via orthology, IEA based on Cxcl12 (Rno)
- dlg4b: implicated via orthology, IEA based on Dlg4 (Rno)
- il17a/f3: implicated via orthology, IEA based on Il17a (Rno)
- tnfrsf1b: implicated via orthology, IEA based on Tnfrsf1b (Rno)
- adra2a: implicated via orthology, IEA based on Adra2a (Rno)
- sin3aa: marker via orthology, IEA based on Sin3a (Rno)
- ccl38.6: implicated via orthology, IEA based on Ccl2 (Rno)
- anxa1c: marker via orthology, IEA based on Anxa1 (Rno)
- cacna1ba: implicated via orthology, IEA based on Cacna1b (Rno)
- grin2bb: implicated via orthology, IEA based on Grin2b (Rno)
- ptgs2a: implicated via orthology, IEA based on Ptgs2 (Rno)
- penka (proenkephalin a): implicated via orthology, IEA based on PENK (Hsa)
- tlr4ba (toll-like receptor 4b, duplicate a): implicated via orthology, IEA based on TLR4 (Hsa), Tlr4 (Rno)
- adra1ab: marker via orthology, IEA based on Adra1a (Rno)
- itgb1a (integrin subunit beta 1a): implicated via orthology, IEA based on Itgb1 (Rno)
- rgs4: implicated via orthology, IEA based on Rgs4 (Rno)
- trpc6b: implicated via orthology, IEA based on Trpc6 (Rno)
- p2rx4b: implicated via orthology, IEA based on P2rx4 (Rno)
- bdnf: marker via orthology, IEA based on Bdnf (Rno) | implicated via orthology, IEA based on BDNF (Hsa), Bdnf (Rno)
- nos1: marker via orthology, IEA based on Nos1 (Rno)
- kmo: implicated via orthology, IEA based on Kmo (Rno)
- ptafr: implicated via orthology, IEA based on Ptafr (Rno)
- crcp: marker via orthology, IEA based on Crcp (Rno)
- anxa1d: marker via orthology, IEA based on Anxa1 (Rno)
- itgb1b: implicated via orthology, IEA based on Itgb1 (Rno)
- cxcl12a: implicated via orthology, IEA based on Cxcl12 (Rno)
- mmp30: implicated via orthology, IEA based on Mmp3 (Rno)
- ephx2: implicated via orthology, IEA based on Ephx2 (Rno)
- cckbrb: implicated via orthology, IEA based on Cckbr (Rno)
- men1: marker via orthology, IEA based on Men1 (Rno)
- gad1a: implicated via orthology, IEA based on GAD1 (Hsa) | marker via orthology, IEA based on Gad1 (Rno)
- ptger4a: implicated via orthology, IEA based on Ptger4 (Rno)
- c3a.2: marker via orthology, IEA based on C3 (Rno)
- il1b: marker via orthology, IEA based on Il1b (Rno) | implicated via orthology, IEA based on IL1B (Hsa), Il1b (Rno)
- hmgb1b (high mobility group box 1b): marker via orthology, IEA based on Hmgb1 (Rno)
- pla2g4ab: implicated via orthology, IEA based on Pla2g4a (Rno)
- bdkrb2: implicated via orthology, IEA based on Bdkrb2 (Rno)
- anxa1a (annexin A1a): marker via orthology, IEA based on Anxa1 (Rno)
- pla2g4aa: implicated via orthology, IEA based on Pla2g4a (Rno)
- ptges3a: implicated via orthology, IEA based on Ptges3 (Rno)
- pnoca: implicated via orthology, IEA based on Pnoc (Rno)
- trpv1: implicated via orthology, IEA based on Trpv1 (Rno)
- sin3ab: marker via orthology, IEA based on Sin3a (Rno)
- anxa1b: marker via orthology, IEA based on Anxa1 (Rno)
- tgfbr1b: implicated via orthology, IEA based on Tgfbr1 (Rno)
- atm: marker via orthology, IEA based on ATM (Hsa)
- tnfa: marker via orthology, IEA based on Tnf (Rno)
- ep300a: implicated via orthology, IEA based on Ep300 (Rno)
